Organism: Rattus norvegicus
Source: Rat Genome Database disease ontology annotations
Further genes annotated only to more specific terms: 1162
Evidence codes: ISO sequence orthology

Genes annotated directly (291):
- Abca4: ISO from ClinVar PMID:10413692
- Abcc8: ISO from ClinVar PMID:10204114
- Actb: ISO from CTD PMID:22366783
- Actg1: ISO from CTD PMID:22366783
- Adgrg1: ISO from ClinVar PMID:15044805
- Adnp: ISO from ClinVar PMID:25741868
- Aff2: ISO from ClinVar PMID:25741868
- Agrn: ISO from ClinVar PMID:25741868
- Aire: ISO from ClinVar PMID:18682433
- Aldh18a1: ISO from ClinVar PMID:28492532
- Alg1: ISO from ClinVar PMID:20679665
- Ampd2 (adenosine monophosphate deaminase 2): ISO from ClinVar PMID:25741868
- Ank3: ISO from ClinVar PMID:25741868
- Ankrd11 (ankyrin repeat domain 11): ISO from ClinVar PMID:25741868
- Ap4e1: ISO from ClinVar PMID:21620353
- Ap4m1: ISO from ClinVar PMID:25741868
- Arhgef15: ISO from ClinVar PMID:28492532
- Arhgef9: ISO from ClinVar PMID:28492532
- Arid1a: ISO from ClinVar PMID:25741868
- Arx: ISO from ClinVar PMID:28492532
- Asah1: ISO from ClinVar PMID:25741868
- Ash1l: ISO from ClinVar PMID:25741868
- Aspm: ISO from ClinVar PMID:19028728
- Atl1: ISO from ClinVar PMID:25741868
- Atp1a2: ISO from ClinVar PMID:28492532
- Atrx: ISO from ClinVar PMID:25741868
- Axin2: ISO from ClinVar PMID:21472303
- B4galt7: ISO from ClinVar PMID:28492532
- Bap1: ISO from ClinVar PMID:25741868
- Bard1: ISO from ClinVar PMID:24033266
- Bicd2: ISO from ClinVar PMID:28492532
- Blm: ISO from ClinVar PMID:25741868
- Bmpr1a: ISO from ClinVar PMID:25741868
- Bmpr1b: ISO from ClinVar PMID:28492532
- Braf: ISO from ClinVar PMID:16439621
- Brca2: ISO from ClinVar PMID:11927503
- Btd: ISO from ClinVar PMID:10206677
- C1h19orf12: ISO from ClinVar PMID:21981780
- Cacna1a: ISO from ClinVar PMID:10024348
- Cacna1d: ISO from ClinVar PMID:25741868
- Cacna1s: ISO from ClinVar PMID:11034874
- Camk2b: ISO from ClinVar PMID:25741868
- Camsap1 (calmodulin regulated spectrin-associated protein 1): ISO from ClinVar PMID:25741868
- Capn3: ISO from ClinVar PMID:25741868
- Cars2: ISO from ClinVar PMID:17576681
- Cask: ISO from ClinVar PMID:25741868
- Ccdc78 (coiled-coil domain containing 78): ISO from ClinVar PMID:25741868
- Cep290: ISO from ClinVar PMID:16682970
- Chd2 (chromodomain helicase DNA binding protein 2): ISO from ClinVar PMID:25741868
- Chd5: ISO from ClinVar PMID:25741868
- Chek2: ISO from ClinVar PMID:10617473
- Chit1: ISO from ClinVar PMID:25741868
- Chrnb2: ISO from ClinVar PMID:26467025
- Cic: ISO from ClinVar PMID:25741868
- Cit: ISO from ClinVar PMID:25741868
- Clcn2: ISO from ClinVar PMID:25741868
- Clcn4: ISO from ClinVar PMID:25741868
- Cln6: ISO from ClinVar PMID:25741868
- Clpb: ISO from ClinVar PMID:25597511
- Cltc: ISO from ClinVar PMID:25741868
- Cnot1: ISO from ClinVar PMID:25741868
- Col12a1: ISO from ClinVar PMID:25741868
- Col4a1: ISO from ClinVar PMID:17078022
- Col5a1: ISO from ClinVar PMID:28492532
- Col5a2: ISO from ClinVar PMID:28492532
- Coq8a: ISO from ClinVar PMID:18319072
- Cpt2: ISO from ClinVar PMID:12673791
- Cr2: ISO from ClinVar PMID:28492532
- Cradd: ISO from ClinVar PMID:25741868
- Crbn: ISO from CTD PMID:27751757
- Csf1r: ISO from ClinVar PMID:22197934
- Csnk2b: ISO from ClinVar PMID:25741868
- Ctnnb1 (catenin beta 1): ISO from ClinVar PMID:25741868
- Cubn: ISO from ClinVar PMID:25741868
- Cyp2u1: ISO from ClinVar PMID:25741868
- Dars2: ISO from ClinVar PMID:17384640
- Dcx: ISO from ClinVar PMID:25741868
- Ddx3x: ISO from ClinVar PMID:25741868
- Depdc5: ISO from ClinVar PMID:23542697
- Dgkz: ISO from ClinVar PMID:28492532
- Diaph1 (diaphanous-related formin 1): ISO from ClinVar PMID:25741868
- Dld: ISO from ClinVar PMID:11186938
- Dlg3: ISO from ClinVar PMID:25741868
- Dnmt1: ISO from ClinVar PMID:28492532
- Drp2: ISO from ClinVar PMID:25741868
- Dsp: ISO from ClinVar PMID:25741868
- Dync1h1 (dynein cytoplasmic 1 heavy chain 1): ISO from ClinVar PMID:22368300
- Dyrk1a: ISO from ClinVar PMID:25741868
- Eif2b2: ISO from ClinVar PMID:21307862
- Ep300: ISO from ClinVar PMID:25741868
- Epm2a: ISO from ClinVar PMID:25741868
- Erlin2: ISO from ClinVar PMID:25741868
- Exosc3: ISO from ClinVar PMID:18414213
- Fa2h: ISO from ClinVar PMID:15337768
- Fbn1: ISO from ClinVar PMID:24033266
- Ferry3: ISO from ClinVar PMID:25741868
- Fgd1: ISO from CTD PMID:11093277
- Fgfr3: ISO from ClinVar PMID:10053006
- Fig4: ISO from ClinVar PMID:28492532
- Foxg1: ISO from ClinVar PMID:19564653
- Fuca1: ISO from ClinVar PMID:10094192
- Gaa: ISO from ClinVar PMID:11071489
- Galc: ISO from ClinVar PMID:16607461
- Gatad2b: ISO from ClinVar PMID:25741868
- Gch1: ISO from ClinVar PMID:25741868
- Gfap (glial fibrillary acidic protein): ISO from ClinVar PMID:11138011
- Gjb1: ISO from ClinVar PMID:10071100
- Gjb2: ISO from ClinVar PMID:10204859
- Gjc2: ISO from ClinVar PMID:15192806
- Gldc: ISO from ClinVar PMID:22171071
- Gpc3: ISO from ClinVar PMID:25741868
- Grin1: ISO from ClinVar PMID:27164704
- Grin2b (glutamate ionotropic receptor NMDA type subunit 2B): ISO from ClinVar PMID:25741868
- H1f4: ISO from ClinVar PMID:23945933
- Hcn4: ISO from ClinVar PMID:25741868
- Hexa: ISO from ClinVar PMID:12108829
- Hnf1a: ISO from ClinVar PMID:25741868
- Hoxa1: ISO from CTD PMID:10529420
- Hoxb1: ISO from CTD PMID:10529420
- Hsd17b4: ISO from ClinVar PMID:25741868
- Huwe1: ISO from ClinVar PMID:25741868
- Ift74: ISO from ClinVar PMID:25741868
- Ighmbp2: ISO from ClinVar PMID:28492532
- Ikbkg: ISO from ClinVar PMID:25741868
- Iqsec2: ISO from ClinVar PMID:21686261
- Irf2bp2: ISO from ClinVar PMID:28492532
- Jmjd1c: ISO from ClinVar PMID:28492532
- Kansl1: ISO from ClinVar PMID:25741868
- Kcnb1 (potassium voltage-gated channel subfamily B member 1): ISO from ClinVar PMID:25741868
- Kcnc1: ISO from ClinVar PMID:25741868
- Kcnj10: ISO from ClinVar PMID:25741868
- Kcnma1: ISO from ClinVar PMID:25741868
- Kcnq3: ISO from ClinVar PMID:28492532
- Kcnq5: ISO from ClinVar PMID:25741868
- Kcnv2: ISO from ClinVar PMID:17896311
- Kctd7: ISO from ClinVar PMID:25741868
- Kdm5c: ISO from ClinVar PMID:25741868
- Kiaa0586: ISO from ClinVar PMID:25741868
- Kif1a: ISO from ClinVar PMID:25741868
- Kit: ISO from ClinVar PMID:25741868
- Kmt2d: ISO from ClinVar PMID:16199547
- Kmt2e: ISO from ClinVar PMID:25741868
- Kmt5b: ISO from ClinVar PMID:25741868
- L2hgdh: ISO from CTD PMID:15385440
- Lama1: ISO from ClinVar PMID:25741868
- Lamb1: ISO from ClinVar PMID:23472759
- Lias: ISO from ClinVar PMID:17576681
- Lrba: ISO from ClinVar PMID:28492532
- Ltbp2: ISO from ClinVar PMID:28492532
- Lztr1: ISO from ClinVar PMID:24362817
- Macf1: ISO from ClinVar PMID:25741868
- Map2k2: ISO from ClinVar PMID:16439621
- Mapk8ip3: ISO from ClinVar PMID:25741868
- Max: ISO from ClinVar PMID:25741868
- Mboat7: ISO from ClinVar PMID:24033266
- Mcoln1 (mucolipin TRP cation channel 1): ISO from ClinVar PMID:11030752
- Mcph1: ISO from ClinVar PMID:20978018
- Mecp2: ISO from ClinVar PMID:10508514
- Mecr: ISO from ClinVar PMID:17576681
- Med12: ISO from ClinVar PMID:25741868
- Micu1: ISO from ClinVar PMID:24336167
- Mlycd: ISO from ClinVar PMID:25741868
- Morc2: ISO from ClinVar PMID:25741868
- Mthfr: ISO from ClinVar PMID:25741868
- Mvk: ISO from ClinVar PMID:25741868
- Mylk: ISO from ClinVar PMID:25741868
- Myt1l: ISO from ClinVar PMID:25741868
- Naa15: ISO from ClinVar PMID:25741868
- Nalcn (sodium leak channel, non-selective): ISO from ClinVar PMID:25741868
- Naxd: ISO from ClinVar PMID:25741868
- Ncdn: ISO from ClinVar PMID:25741868
- Ndufv1: ISO from ClinVar PMID:10080174
- Neb: ISO from ClinVar PMID:25741868
- Nexmif: ISO from ClinVar PMID:25741868
- Nf1: ISO from ClinVar PMID:10678181
- Nfia: ISO from ClinVar PMID:25741868
- Nlrp12 (NLR family, pyrin domain containing 12): ISO from ClinVar PMID:28492532
- Nod2: ISO from ClinVar PMID:11385576
- Npr2: ISO from ClinVar PMID:28492532
- Nprl3: ISO from ClinVar PMID:17576681
- Nrxn1: ISO from ClinVar PMID:25741868
- Nsd1: ISO from ClinVar PMID:25741868
- Nthl1: ISO from ClinVar PMID:25741868
- Ntng2: ISO from ClinVar PMID:25741868
- Ntrk1: ISO from ClinVar PMID:10982191
- Ocrl: ISO from ClinVar PMID:16381338
- Ophn1: ISO from ClinVar PMID:25741868
- Pacs1: ISO from ClinVar PMID:28492532
- Pafah1b1: ISO PMID:1754098
- Pak3: ISO from ClinVar PMID:25741868
- Pax3: ISO from CTD PMID:7556916
- Pax6: ISO from CTD PMID:19329571
- Pcdh19: ISO from ClinVar PMID:19214208
- Pdha1: ISO from ClinVar PMID:25741868
- Pepd: ISO from ClinVar PMID:10721675
- Pex6: ISO from ClinVar PMID:28492532
- Pgap1: ISO from ClinVar PMID:25741868
- Pgap2: ISO from ClinVar PMID:25741868
- Phip: ISO from ClinVar PMID:16199547
- Pigg: ISO from ClinVar PMID:25741868
- Pigt: ISO from ClinVar PMID:25741868
- Pik3r2: ISO from ClinVar PMID:28492532
- Pla2g6: ISO from ClinVar PMID:25741868
- Plekhg5: ISO from ClinVar PMID:28492532
- Plod1: ISO from ClinVar PMID:10874315
- Pnkp: ISO from ClinVar PMID:20118933
- Pnpla6: ISO from ClinVar PMID:25741868
- Poc1a: ISO from ClinVar PMID:25741868
- Polg: ISO from ClinVar PMID:11555352
- Pomgnt1: ISO from ClinVar PMID:25741868
- Ppp2r1a: ISO from ClinVar PMID:28492532
- Pqbp1: ISO from ClinVar PMID:25741868
- Prkar1a (protein kinase cAMP-dependent type I regulatory subunit alpha): ISO from ClinVar PMID:21651393
- Ptch1: ISO from ClinVar PMID:25741868
- Pten: ISO from ClinVar PMID:12085208
- Ptpn11: ISO from ClinVar PMID:11704759
- Puf60 (poly-U binding splicing factor 60): ISO from ClinVar PMID:25741868
- Pura: ISO from ClinVar PMID:25439098
- Ranbp2: ISO from ClinVar PMID:25741868
- Reln: ISO PMID:10973257
- Rfc1: ISO from ClinVar PMID:25741868
- Rnaseh2b: ISO from ClinVar PMID:16845400
- Rusc2: ISO from ClinVar PMID:25741868
- Ryr1: ISO from ClinVar PMID:12668474
- Ryr2: ISO from ClinVar PMID:23861362
- Samd9l: ISO from ClinVar PMID:25741868
- Sart3: ISO from ClinVar PMID:37296101
- Scn11a: ISO from ClinVar PMID:28492532
- Scn1a: ISO from ClinVar PMID:17054684
- Scn4a: ISO from ClinVar PMID:1310898
- Scn8a: ISO from ClinVar PMID:25741868
- Scnn1b: ISO from ClinVar PMID:25741868
- Setbp1: ISO from ClinVar PMID:21037274
- Setd5: ISO from ClinVar PMID:16757948
- Sh3tc2 (SH3 domain and tetratricopeptide repeats 2): ISO from ClinVar PMID:18414213
- Shank3: ISO from ClinVar PMID:25188300
- Slc17a5: ISO from ClinVar PMID:25741868
- Slc22a5: ISO from ClinVar PMID:20208395
- Slc25a22: ISO from ClinVar PMID:25741868
- Slc25a46: ISO from ClinVar PMID:17576681
- Slc6a1: ISO from ClinVar PMID:25741868
- Slc6a8: ISO from ClinVar PMID:16199547
- Slc6a9: ISO from ClinVar PMID:25741868
- Smarcal1: ISO from ClinVar PMID:25741868
- Smc1a: ISO from ClinVar PMID:25741868
- Smpd1: ISO from ClinVar PMID:25741868
- Snap25: ISO from ClinVar PMID:25741868
- Snx14: ISO from ClinVar PMID:25439728
- Spast: ISO from ClinVar PMID:20932283
- Spg11: ISO from ClinVar PMID:18079167
- Spred1: ISO from CTD PMID:17704776
- Stag1: ISO from ClinVar PMID:25741868
- Stat4: ISO from ClinVar PMID:25741868
- Sugct: ISO from ClinVar PMID:18925613
- Syt1: ISO from ClinVar PMID:25741868
- Szt2: ISO from ClinVar PMID:25741868
- Tbc1d24: ISO from ClinVar PMID:24291220
- Tbcd (tubulin folding cofactor D): ISO from ClinVar PMID:25741868
- Tbck: ISO from ClinVar PMID:16199547
- Tcf12: ISO from ClinVar PMID:23354436
- Tlk2: ISO from ClinVar PMID:28492532
- Tmem94: ISO from ClinVar PMID:25741868
- Tnfrsf13b: ISO from ClinVar PMID:17697196
- Tnxb: ISO from ClinVar PMID:25741868
- Tp53rka: ISO from ClinVar PMID:25741868
- Tp73: ISO from CTD PMID:24190996
- Tpp1: ISO from ClinVar PMID:25741868
- Traf3: ISO from ClinVar PMID:28492532
- Trappc12: ISO from ClinVar PMID:25741868
- Trappc9: ISO from ClinVar PMID:2000476
- Trio: ISO from ClinVar PMID:25741868
- Trit1: ISO from ClinVar PMID:25741868
- Trmt10a: ISO from ClinVar PMID:24204302
- Trpm7: ISO from ClinVar PMID:25741868
- Tsc2: ISO from ClinVar PMID:17304050
- Tsen54: ISO from ClinVar PMID:25741868
- Tuba1a (tubulin, alpha 1A): ISO from ClinVar PMID:25741868
- Tubb5: ISO from ClinVar PMID:25741868
- Vldlr: ISO from ClinVar PMID:25741868
- Vps13a: ISO from ClinVar PMID:12404112
- Vps13d: ISO from ClinVar PMID:25741868
- Vps4a (vacuolar protein sorting 4 homolog A): ISO from ClinVar PMID:25741868
- Vrk1: ISO from ClinVar PMID:18414213
- Wac: ISO from ClinVar PMID:25741868
- Wdr45 (WD repeat domain 45): ISO from ClinVar PMID:23687123
- Wdr62: ISO from ClinVar PMID:25741868
- Wwox: ISO from ClinVar PMID:25741868
- Zbtb18: ISO from ClinVar PMID:25741868
- Zbtb20 (zinc finger and BTB domain containing 20): ISO from ClinVar PMID:25741868
- Zeb2: ISO from ClinVar PMID:16053902
- Zfyve26: ISO from ClinVar PMID:25741868

Genes annotated directly: ISO from ClinVar (25):
Afg3l2, Ahdc1, Atp2b1, Bcap31, Deaf1, Eef2, Fbxw11, Galnt2, Gnb1, Grin2d, Hnrnpu, Ifih1, mt-Atp6, mt-Cytb, mt-Nd4, Nrxn3, Polr3b, Pomt2, Setd1b, Son, Tanc2, Tbx1, Tcf4, Tsc1, Wdr81

Disease: Nervous System Malformations
Structural abnormalities of the central or peripheral nervous system resulting primarily from defects of embryogenesis.
Identifier: DOID:9006534
Synonyms: ABNORMALITY OF THE NERVOUS SYSTEM; Congenital Anomalies, Nervous System; Cranioschises; Cranioschisis; Nervous System Abnormalities; Nervous System Abnormality
Parent terms: is a nervous system disease; is a Congenital Abnormalities
Child terms with annotated genes: hereditary sensory and autonomic neuropathy (23); Aicardi-Goutieres syndrome (11); Athabaskan brainstem dysgenesis syndrome (1); NFIA-related disorder (1); septooptic dysplasia (11); developmental delay, dysmorphic facies, and brain anomalies (1); cerebellar hypoplasia (80); early onset progressive encephalopathy with brain atrophy and thin corpus callosum (1); neurodevelopmental disorder with progressive spasticity and brain abnormalities (1); neurodevelopmental disorder with white matter abnormalities and gait disturbance (1); brain malformation renal syndrome (1); neural tube defect (177); neurodevelopmental disorder with midbrain and hindbrain malformations (1); microcephaly, growth deficiency, seizures, and brain malformations (1); complex cortical dysplasia with other brain malformations (1056); syndromic microphthalmia 3 (2); syndromic microphthalmia 6 (1); Dandy-Walker syndrome (45); Neurodevelopmental Disorder with Seizures and Brain Abnormalities (1); Neurodevelopmental Disorder with or without Autistic Features and/or Structural Brain Abnormalities (1); Agenesis of Corpus Callosum (277); Neurodevelopmental Disorder with Alopecia and Brain Abnormalities (1); Central Nervous System Vascular Malformations (36); Central Nervous System Cysts (42); NEURODEVELOPMENTAL DISORDER WITH HYPERKINETIC MOVEMENTS, SEIZURES, AND STRUCTURAL BRAIN ABNORMALITIES (1); Neurodevelopmental Disorder with Epilepsy, Cataracts, Feeding Difficulties, and Delayed Brain Myelination (1); NEURODEVELOPMENTAL DISORDER WITH SEIZURES, HYPOTONIA, AND BRAIN IMAGING ABNORMALITIES (1); NEURODEVELOPMENTAL DISORDER AND STRUCTURAL BRAIN ANOMALIES WITH OR WITHOUT SEIZURES AND SPASTICITY (1); BRAIN ABNORMALITIES, NEURODEGENERATION, AND DYSOSTEOSCLEROSIS (1); HEART AND BRAIN MALFORMATION SYNDROME (1); Neurodevelopmental Disorder and Language Delay with or Without Structural Brain Abnormalities (1); GENITOURINARY AND/OR BRAIN MALFORMATION SYNDROME (1); NEURODEVELOPMENTAL DISORDER WITH HYPOTONIA AND CHARACTERISTIC BRAIN ABNORMALITIES (1); NEURODEVELOPMENTAL DISORDER WITH HYPOTONIA, FEEDING DIFFICULTIES, FACIAL DYSMORPHISM, AND BRAIN ABNORMALITIES (1); NEURODEGENERATION, INFANTILE-ONSET, WITH OPTIC ATROPHY AND BRAIN ABNORMALITIES (1)
